PD241276
Homo sapiens, Probes & Drugs

Targets (4):
- FBXO3 (F-box protein 3): biochemical pActivity 4.5
- BCHE (butyrylcholinesterase): biochemical pActivity 5.41
- ACHE (acetylcholinesterase (Yt blood group)): biochemical pActivity 5.92
- BACE1 (beta-secretase 1): biochemical pActivity 6.26
